Trisomy 11
Homo sapiens, Harmonizome dataset DisGeNET Gene-Disease Associations

Link: https://www.disgenet.org/browser/0/1/0/C0432409
Set type: disease
Association: gene-disease associations curated from genetic association studies
Measurement: genetic association by data aggregation from genome-wide association and other genetic association studies

Genes (15):
- CD6 (CD6 molecule)
- FLT3 (fms related receptor tyrosine kinase 3)
- ETV6 (ETS variant transcription factor 6)
- MEN1 (menin 1)
- NTRK3 (neurotrophic receptor tyrosine kinase 3)
- IGF2 (insulin like growth factor 2)
- KMT2A (lysine methyltransferase 2A)
- MYC (MYC proto-oncogene, bHLH transcription factor)
- FANCB (FA complementation group B)
- CCND1 (cyclin D1)
- BCR (BCR activator of RhoGEF and GTPase)
- KIT (KIT proto-oncogene, receptor tyrosine kinase)
- NPM1 (nucleophosmin 1)
- TP53 (tumor protein p53)
- BCL2 (BCL2 apoptosis regulator)
